17183660-TableS1b
Homo sapiens, Harmonizome dataset GeneSigDB Published Gene Signatures

Study: PMID:17183660
Link: http://genesigdb.org/genesigdb/signaturedetail.jsp?signatureId=17183660-TableS1b
Set type: PubMedID
Association: gene-PubMedID associations by PubMedID of publication reporting gene signature
Measurement: association by data aggregation

Genes (99):
- ABHD14A (abhydrolase domain containing 14A)
- ACTR8 (actin related protein 8)
- AKAP1 (A-kinase anchoring protein 1)
- AMD1 (adenosylmethionine decarboxylase 1)
- AMOT (angiomotin)
- APLP2 (amyloid beta precursor like protein 2)
- ATG14 (autophagy related 14)
- ATP2A2 (ATPase sarcoplasmic/endoplasmic reticulum Ca2+ transporting 2)
- CACNB3 (calcium voltage-gated channel auxiliary subunit beta 3)
- CAMK2D (calcium/calmodulin dependent protein kinase II delta)
- CAPN3 (calpain 3)
- CDC14B (cell division cycle 14B)
- CKB (creatine kinase B)
- CLUH (CLUH binding protein of NUMT mRNA)
- COQ4 (coenzyme Q4)
- COQ8A (coenzyme Q8A)
- CSDC2 (cold shock domain containing C2)
- CSDE1 (cold shock domain containing E1)
- CUL4B (cullin 4B)
- CXCR4 (C-X-C motif chemokine receptor 4)
- CYP2S1 (cytochrome P450 family 2 subfamily S member 1)
- DCAF8 (DDB1 and CUL4 associated factor 8)
- DGCR6 (DiGeorge syndrome critical region gene 6)
- DLG3 (discs large MAGUK scaffold protein 3)
- DSTN (destrin, actin depolymerizing factor)
- DUSP14 (dual specificity phosphatase 14)
- EEF2K (eukaryotic elongation factor 2 kinase)
- ENO3 (enolase 3)
- EZH1 (enhancer of zeste 1 polycomb repressive complex 2 subunit)
- EZR (ezrin)
- GLO1 (glyoxalase I)
- GNAI1 (G protein subunit alpha i1)
- GPAM (glycerol-3-phosphate acyltransferase, mitochondrial)
- GRB14 (growth factor receptor bound protein 14)
- GSN (gelsolin)
- HADH (hydroxyacyl-CoA dehydrogenase)
- IDH3G (isocitrate dehydrogenase (NAD(+)) 3 non-catalytic subunit gamma)
- KLHL8 (kelch like family member 8)
- KPNA6 (karyopherin subunit alpha 6)
- LAMA5 (laminin subunit alpha 5)
- LDHB (lactate dehydrogenase B)
- LOC100507656
- MARVELD1 (MARVEL domain containing 1)
- MGRN1 (mahogunin ring finger 1)
- MOB1B (MOB kinase activator 1B)
- MRPL30 (mitochondrial ribosomal protein L30)
- MTFR1L (mitochondrial fission regulator 1 like)
- NDRG2 (NDRG family member 2)
- NDUFA10 (NADH:ubiquinone oxidoreductase subunit A10)
- NDUFS7 (NADH:ubiquinone oxidoreductase core subunit S7)
- NDUFV1 (NADH:ubiquinone oxidoreductase core subunit V1)
- NEO1 (neogenin 1)
- NICN1 (nicolin 1, tubulin polyglutamylase complex subunit)
- OAT (ornithine aminotransferase)
- PDK2 (pyruvate dehydrogenase kinase 2)
- PEF1 (penta-EF-hand domain containing 1)
- PES1 (pescadillo ribosomal biogenesis factor 1)
- PFKM (phosphofructokinase, muscle)
- PIK3CA (phosphatidylinositol-4,5-bisphosphate 3-kinase catalytic subunit alpha)
- PINK1 (PTEN induced kinase 1)
- PKP2 (plakophilin 2)
- POMGNT1 (protein O-linked mannose N-acetylglucosaminyltransferase 1 (beta 1,2-))
- PPM1A (protein phosphatase, Mg2+/Mn2+ dependent 1A)
- PSMD2 (proteasome 26S subunit ubiquitin receptor, non-ATPase 2)
- PWWP3B (PWWP domain containing 3B)
- PYGB (glycogen phosphorylase B)
- PYGM (glycogen phosphorylase, muscle associated)
- RAB11FIP3 (RAB11 family interacting protein 3)
- RAB4A (RAB4A, member RAS oncogene family)
- RALGPS2 (Ral GEF with PH domain and SH3 binding motif 2)
- RBBP7 (RB binding protein 7, chromatin remodeling factor)
- RHOG (ras homolog family member G)
- RNF6 (ring finger protein 6)
- SCD5 (stearoyl-CoA desaturase 5)
- SFTPD (surfactant protein D)
- SHOC2 (SHOC2 leucine rich repeat scaffold protein)
- SLC2A4 (solute carrier family 2 member 4)
- SMU1 (SMU1 DNA replication regulator and spliceosomal factor)
- SPATA13 (spermatogenesis associated 13)
- SUCLG1 (succinate-CoA ligase GDP/ADP-forming subunit alpha)
- SYPL1 (synaptophysin like 1)
- TAB2 (TGF-beta activated kinase 1 (MAP3K7) binding protein 2)
- TAF3 (TATA-box binding protein associated factor 3)
- TBC1D1 (TBC1 domain family member 1)
- TIMM44 (translocase of inner mitochondrial membrane 44)
- TKT (transketolase)
- TLK2 (tousled like kinase 2)
- TMEM63A (transmembrane protein 63A)
- TOMM70 (translocase of outer mitochondrial membrane 70)
- TP53BP2 (tumor protein p53 binding protein 2)
- TPD52L1 (TPD52 like 1)
- TSC1 (TSC complex subunit 1)
- TTC1 (tetratricopeptide repeat domain 1)
- UBAC1 (UBA domain containing 1)
- UPF2 (UPF2 regulator of nonsense mediated mRNA decay)
- USP3 (ubiquitin specific peptidase 3)
- USP46 (ubiquitin specific peptidase 46)
- ZFAND6 (zinc finger AN1-type containing 6)
- ZFTRAF1 (zinc finger TRAF-type and ring finger containing 1)
